lung large cell carcinoma
Xenopus laevis, Alliance of Genome Resources disease annotations

Identifier: DOID:4556
Synonyms: large cell carcinoma of lung
Parent terms: is a lung non-small cell carcinoma; is a large cell carcinoma
Child terms with annotated genes: large cell neuroendocrine carcinoma (2)
Evidence codes: IEA electronic annotation

Associated genes (3):
- chrna5.L (cholinergic receptor nicotinic alpha 5 subunit L homeolog): marker via orthology, IEA based on CHRNA5 (Hsa)
- chrna5.S (cholinergic receptor nicotinic alpha 5 subunit S homeolog): marker via orthology, IEA based on CHRNA5 (Hsa)
- ptpn13.L (protein tyrosine phosphatase non-receptor type 13 L homeolog): marker via orthology, IEA based on PTPN13 (Hsa)

Further genes annotated to more specific terms (2):
slc7a5.L slc7a5.S
